Sotos syndrome
Homo sapiens, Enrichr library Rare Diseases GeneRIF Gene Lists

Set type: genes associated with a disease
Resource: https://www.ncbi.nlm.nih.gov/gene/about-generif

Genes (22):
ADAP2, ATAD5, CRLF3, DPRXP4, EZH2, F12, IGFBP3, LOC107984974, LOC646030, LRRC37B, NF1, NFIX, NSD1, NSD2, NSD3, RNF135, RPS17P3, SETD2, SH3GL1P2, SLC34A1, SUZ12P1, TEFM
